# HM03

Organism: Homo sapiens
Source: Probes & Drugs

Targets (12):
- CYP1A2 (cytochrome P450 family 1 subfamily A member 2): biochemical pActivity 5.2
- TSHR (thyroid stimulating hormone receptor): biochemical pActivity 5.6
- ERCC4 (ERCC excision repair 4, endonuclease catalytic subunit): biochemical pActivity 5.73; cellular pActivity 6.29
- ERCC1 (ERCC excision repair 1, endonuclease non-catalytic subunit): biochemical pActivity 5.73; cellular pActivity 6.29
- CASP1 (caspase 1): biochemical pActivity 5.5
- CYP3A4 (cytochrome P450 family 3 subfamily A member 4): biochemical pActivity 6.0
- CASP7 (caspase 7): biochemical pActivity 5.5
- CYP2C19 (cytochrome P450 family 2 subfamily C member 19): biochemical pActivity 5.6
- DYRK1A (dual specificity tyrosine phosphorylation regulated kinase 1A): biochemical pActivity 5.11
- CYP2D6 (cytochrome P450 family 2 subfamily D member 6 (gene/pseudogene)): biochemical pActivity 5.4
- LEF: biochemical pActivity 6.0
- CYP2C9 (cytochrome P450 family 2 subfamily C member 9): biochemical pActivity 5.0
